Curated Gene Ontology annotations of one organism
Evidence codes: ISS sequence or structural similarity

glycine-tRNA ligase activity (molecular function, GO:0004820)
- glyQS (Glycine--tRNA ligase): enables, ISS

hyaluronate lyase activity (molecular function, GO:0030340)
- hylB (Hyaluronate lyase HylB): enables, ISS

protein dimerization activity (molecular function, GO:0046983)
- glyQS: enables, ISS

extracellular region (cellular component, GO:0005576)
- hylB: located in, ISS

Organism: Cutibacterium acnes KPA171202
